# Anterior segment mesenchymal dysgenesis

Organism: Homo sapiens
Source: DisGeNET, all sources
Class: Disease or Syndrome

Score 0.3 or more (5):
- PITX3 (paired like homeodomain 3)
- FOXE3 (forkhead box E3)
- PXDN (peroxidasin)
- CYP1B1 (cytochrome P450 family 1 subfamily B member 1)
- CPAMD8 (C3 and PZP like alpha-2-macroglobulin domain containing 8)

Score 0.1 to 0.3 (2):
TSC1 PTCH1

Score below 0.1, mostly text-mined (6):
FLNA GYPA GYPB GYPE PITX2 SLC7A4

UMLS: C1862839
